Apoptosis suppressors, FerrDb: gene and evidence
Organism: Homo sapiens

SYCP2: GOBP: negative regulation of apoptotic process [SYCP2 inhibits Apoptosis; go]
IL7: GOBP: negative regulation of apoptotic process [IL7 inhibits Apoptosis; go]
TFAP2D: GOBP: negative regulation of apoptotic process [TFAP2D inhibits Apoptosis; go]
NDUFA13: GOBP: negative regulation of apoptotic process [NDUFA13 inhibits Apoptosis; go]
URS0000D5BEC8_9606: GOBP: negative regulation of apoptotic process [URS0000D5BEC8_9606 inhibits Apoptosis; go]
URS0000812191_9606: GOBP: negative regulation of apoptotic process [URS0000812191_9606 inhibits Apoptosis; go]
URS00002C6949_9606: GOBP: negative regulation of apoptotic process [URS00002C6949_9606 inhibits Apoptosis; go]
URS000024463E_9606: GOBP: negative regulation of apoptotic process [URS000024463E_9606 inhibits Apoptosis; go]
URS00003B7674_9606: GOBP: negative regulation of apoptotic process [URS00003B7674_9606 inhibits Apoptosis; go]
URS000039ED8D_9606: GOBP: negative regulation of apoptotic process [URS000039ED8D_9606 inhibits Apoptosis; go]
URS00003768C5_9606: GOBP: negative regulation of apoptotic process [URS00003768C5_9606 inhibits Apoptosis; go]
URS00001DE669_9606: GOBP: negative regulation of apoptotic process [URS00001DE669_9606 inhibits Apoptosis; go]
URS000006FDD4_9606: GOBP: negative regulation of apoptotic process [URS000006FDD4_9606 inhibits Apoptosis; go]
URS00005165DA_9606: GOBP: negative regulation of apoptotic process [URS00005165DA_9606 inhibits Apoptosis; go]
URS0000324096_9606: GOBP: negative regulation of apoptotic process [URS0000324096_9606 inhibits Apoptosis; go]
URS0000D5B7E7_9606: GOBP: negative regulation of apoptotic process [URS0000D5B7E7_9606 inhibits Apoptosis; go]
URS00006054DA_9606: GOBP: negative regulation of apoptotic process [URS00006054DA_9606 inhibits Apoptosis; go]
URS000081210B_9606: GOBP: negative regulation of apoptotic process [URS000081210B_9606 inhibits Apoptosis; go]
URS00003F2D94_9606: GOBP: negative regulation of apoptotic process [URS00003F2D94_9606 inhibits Apoptosis; go]
URS00022712BD_9606: GOBP: negative regulation of apoptotic process [URS00022712BD_9606 inhibits Apoptosis; go]
URS0000D5ABCC_9606: GOBP: negative regulation of apoptotic process [URS0000D5ABCC_9606 inhibits Apoptosis; go]
ITGA6: GOBP: negative regulation of apoptotic process [ITGA6 inhibits Apoptosis; go]
URS000020BE6A_9606: GOBP: negative regulation of apoptotic process [URS000020BE6A_9606 inhibits Apoptosis; go]
URS0000527F89_9606: GOBP: negative regulation of apoptotic process [URS0000527F89_9606 inhibits Apoptosis; go]
URS000013D17D_9606: GOBP: negative regulation of apoptotic process [URS000013D17D_9606 inhibits Apoptosis; go]
